# HP_RETINAL_COLOBOMA

Organism: Homo sapiens
Source: MSigDB 2026.2.Hs, Human Phenotype Ontology

Retinal coloboma. A notch or cleft of the retina or choroid, located vertically below the optic disc. [https://orcid.org/0000-0002-0736-9199]

Members (34):
AHI1, ALDH1A3, B3GLCT, C2CD3, CASK, CEP120, CEP290, CEP41, CHD7, FGF3, FIBP, FZD5, HMX1, INPP5E, INTS1, KDM6A, KIAA0586, KMT2D, MAN2C1, MKS1, PAX2, PIGL, PUF60, RAB18, RAB3GAP1,
RAB3GAP2, RAP1B, SALL2, SALL4, TBC1D20, TBC1D32, TFAP2A, UGGT1, ZEB2

Exact source: HP:0000480
